NAGA (Homo sapiens): relations recorded in curated interaction databases

NAGA interacts with ACSL4 (BioGRID) [PMID 33961781]; ADGRG1 (BioGRID) [PMID 33961781]; AGPAT1 (BioGRID) [PMID 33961781]; ALDH3B1 (BioGRID) [PMID 33961781]; ALKBH5 (BioGRID) [PMID 35831314]; APP (BioGRID) [PMID 21832049]; ART5 (BioGRID) [PMID 33961781]; BOC (BioGRID) [PMID 33961781]; C1QB (BioGRID) [PMID 33961781]; CANX (BioGRID) [PMID 35271311]; CBLN4 (BioGRID) [PMID 33961781]; COL14A1 (BioGRID) [PMID 33961781]; CRLF1 (BioGRID) [PMID 33961781]; CTSG (BioGRID) [PMID 33961781]; EDN3 (BioGRID) [PMID 33961781]; EFNB3 (BioGRID) [PMID 33961781]; ENPP7 (BioGRID) [PMID 33961781]; EPDR1 (BioGRID) [PMID 33961781]; EPHA4 (BioGRID) [PMID 33961781]; EPS8L2 (BioGRID) [PMID 35831314]; FBXO6 (BioGRID) [PMID 22268729]; FOXRED2 (BioGRID) [PMID 33961781]; GALNT1 (BioGRID) [PMID 33961781]; GLS (BioGRID) [PMID 35831314]; GNGT1 (HPRD) [PMID 10360181].
NAGA interacts with HNF4A (BIND) [PMID 14988562]; HSPA8 (BioGRID) [PMID 32687490]; IDUA (BioGRID) [PMID 33961781]; IL5RA (BioGRID) [PMID 33961781]; KLK15 (BioGRID) [PMID 33961781]; LYPD4 (BioGRID) [PMID 33961781]; LYZL1 (BioGRID) [PMID 33961781]; MAD2L1BP (BioGRID) [PMID 33961781]; MAN2B1 (BioGRID) [PMID 26344197]; MAP4K5 (BioGRID) [PMID 35831314]; MAX (BIND) [PMID 12808131]; MCCC2 (BioGRID) [PMID 35831314]; METRNL (BioGRID) [PMID 33961781]; MICU2 (BioGRID) [PMID 33961781]; MYC (BIND) [PMID 12808131]; NAAA (BioGRID) [PMID 33961781]; NCR3 (BioGRID) [PMID 33961781]; NEK4 (IntAct/BioGRID) [PMID 25798074]; NFXL1 (BioGRID) [PMID 33961781]; NUMA1 (BioGRID) [PMID 35271311]; NXPH3 (BioGRID) [PMID 33961781]; NXPH4 (BioGRID) [PMID 33961781]; PBDC1 (BioGRID) [PMID 35831314]; PCP4 (BioGRID) [PMID 33961781]; PCSK6 (BioGRID) [PMID 33961781].
NAGA interacts with PRG2 (BioGRID) [PMID 33961781]; RLN1 (BioGRID) [PMID 33961781]; RMDN3 (BioGRID) [PMID 33961781]; SDF2L1 (BioGRID) [PMID 33961781]; SIRPD (BioGRID) [PMID 33961781]; SLAMF1 (IntAct/BioGRID) [PMID 28514442]; TAFAZZIN (IntAct/BioGRID) [PMID 26186194, 28514442, 33961781]; TGOLN2 (BioGRID) [PMID 35696571]; TIMMDC1 (BioGRID) [PMID 33961781]; TMEM223 (BioGRID) [PMID 33961781]; TMEM87A (BioGRID) [PMID 33961781]; TRGV3 (BioGRID) [PMID 33961781]; TRIM67 (BioGRID) [PMID 36215168]; UBR3 (BioGRID) [PMID 33961781].